GO term: microtubule-based process
Species: Candida albicans SC5314
Database: Gene Ontology annotations
Description: Any cellular process that depends upon or alters the microtubule cytoskeleton, that part of the cytoskeleton comprising microtubules and their associated proteins.
Identifier: GO:0007017
Parent terms: is a cellular process
Child terms with annotated genes: microtubule cytoskeleton organization (59); microtubule-based movement (26); microtubule organizing center organization (12); spindle elongation (7); spindle midzone assembly (3)
Aspect: biological process
Evidence codes: IBA biological aspect of ancestor; IEA electronic annotation; IGI genetic interaction; IMP mutant phenotype

Genes annotated directly (2):
- CAALFM_C305120CA (tubulin-binding prefolding complex subunit): involved in, IBA
- TUB1 (alpha-tubulin): acts upstream of or within, IGI with SGD:S000004550 PMID:9099874; IMP PMID:17604452; IEA

Genes annotated directly: acts upstream of or within, IEA (4):
- CAALFM_C201440CA (dynein light chain)
- CAALFM_C504890CA (uncharacterized protein)
- TUB2 (beta-1 tubulin)
- TUB4 (gamma-tubulin)

Further genes annotated to more specific terms (65):
ASE1, ASK1, CAALFM_C102100WA, CAALFM_C105120WA, CAALFM_C107360WA, CAALFM_C111250WA, CAALFM_C112660WA, CAALFM_C204410WA, CAALFM_C204730WA, CAALFM_C301070CA, CAALFM_C303830WA, CAALFM_C307770CA, CAALFM_C406160WA, CAALFM_C407080CA, CAALFM_C602640CA, CAALFM_CR01070WA, CAALFM_CR02680WA, CAALFM_CR02690WA, CAALFM_CR04020CA, CAALFM_CR07220CA, CAALFM_CR10530WA, CBK1, CDC14, CDC48, CDC5,
CMD1, DAD1, DAD2, DAD3, DAD4, DAM1, DBF2, DNM1, DUO1, DYN1, HSK3, IPL1, KAR3, KAR9, KIN2, KIP1, KIP2, KIP3, KIP4, MTW1, MYO1, MZT1, NIP100, NUF2, NUM11,
RHO3, RRD1, SEC14, SPC19, SPC34, SPC72, SPC97, SPC98, STU2, TPD3, VIP1, VPS34, YPT31, YRB1, YTA6
